Gene list: PHKA1
Organism: Homo sapiens
Source: Harmonizome dataset KEA Substrates of Kinases
Set type: kinase
Association: substrate-kinase associations from low-throughput or high-throughput phosphoproteomics data
Measurement: association by data aggregation
phosphorylase kinase, alpha 1 (muscle). Phosphorylase kinase is a polymer of 16 subunits, four each of alpha, beta, gamma and delta. The alpha subunit includes the skeletal muscle and hepatic isoforms, and the skeletal muscle isoform is encoded by this gene. The beta subunit is the same in both the muscle and hepatic isoforms, and encoded by one gene. The gamma subunit also includes the skeletal muscle and hepatic isoforms, which are encoded by two different genes. The delta subunit is a calmodulin and can be encoded by three different genes. The gamma subunits contain the active site of the enzyme, whereas the alpha and beta subunits have regulatory functions controlled by phosphorylation. The delta subunit mediates the dependence of the enzyme on calcium concentration. Mutations in this gene cause glycogen storage disease type 9D, also known as X-linked muscle glycogenosis. Alternatively spliced transcript variants encoding different isoforms have been identified in this gene. A pseudogene has been found on chromosome 1.[provided by RefSeq, Feb 2010] (NCBI Entrez Gene Database, 5255)
Link: http://www.ncbi.nlm.nih.gov/gene/5255

Genes (1):
- PHKA1 (phosphorylase kinase regulatory subunit alpha 1)
